Organism: Homo sapiens
Source: miEAA, NPInter mature

microRNAs (13):
hsa-miR-548d-3p, hsa-miR-545-3p, hsa-miR-590-3p, hsa-miR-3120-3p, hsa-miR-1324, hsa-miR-9-3p, hsa-miR-140-3p, hsa-miR-335-3p, hsa-miR-29b-2-5p, hsa-miR-33a-3p, hsa-miR-497-3p, hsa-miR-4303, hsa-miR-642a-5p

microRNA set: NSUN6
